helicase activity (GO:0004386)
Caenorhabditis elegans, WormEnrichr library Coexpression Predicted GO Molecular Function 2018

Set type: genes predicted for the term from their co-expression with genes already linked to it

Genes (200):
abi-1, aka-1, ama-1, ani-1, ani-2, ani-3, apc-17, arid-1, atl-1, C17G10.1, C27D9.1, cars-1, cdc-48.1, cdc-48.2, cdk-2, cec-10, ced-3, cept-2, cgh-1, chl-1, chs-1, clh-5, clk-2, cmtr-1, cpar-1,
cpb-1, cpb-3, cra-1, csr-1, cul-3, cye-1, cyld-1, daz-1, disl-2, dna-2, dog-1, dro-1, drp-1, ears-1, eel-1, egg-4, egg-5, egl-45, ego-1, eif-2A, exo-1, exo-3, F22G12.4, F23H11.2, fbf-1,
fbf-2, fcho-1, fkb-6, gla-3, gld-1, gld-3, gld-4, glh-1, glh-2, glh-3, glp-1, gpa-16, gtbp-1, hda-6, him-1, him-6, hira-1, hmg-12, hsp-1, hsp-90, icp-1, ife-3, ima-1, ima-2, imb-3,
K02F3.12, K04C1.5, K12D12.5, kca-1, kin-4, klp-15, klp-16, klp-18, klp-19, lem-4, lex-1, lin-41, luc-7L3, mct-2, mdt-17, met-2, mex-1, mex-5, mre-11, mrp-4, mrp-7, msh-2, msh-6, mut-7, natc-1,
nfx-1, nmy-2, npp-10, npp-14, npp-16, npp-7, npp-9, nprt-1, nte-1, ocrl-1, oma-2, orc-1, par-3, par-4, parp-1, perm-1, pgap-1, pgl-1, pgl-3, pifk-1A, pms-2, pod-1, pold-1, pole-1, polh-1,
polq-1, ppfr-4, ppw-1, prde-1, prg-1, psme-4, ptc-1, puf-3, puf-8, qns-1, R06F6.8, rcor-1, rga-3, rga-4, rme-2, rnp-8, rpn-1, rpn-2, rrf-3, rskn-1, rtel-1, samp-1, sart-3, scc-1, scc-3,
sdha-2, sel-5, sep-1, sin-3, sinh-1, skih-2, smgl-2, snpc-1.2, snrp-200, sqv-1, sqv-2, sqv-4, srgp-1, such-1, T04A8.7, T05H10.1, T12C9.7, taf-6.2, tars-1, tat-3, tbc-2, tbcd-1, tcc-1, tdc-1, thum-1,
tim-1, uba-1, uba-2, ufd-3, unc-71, usp28, vbh-1, vha-7, vps-35, vps-54, W06E11.1, wago-1, wee-1.3, wrn-1, xpb-1, xpc-1, xpd-1, xpf-1, Y57A10A.31, zfr-1, zipt-7.1, ZK973.1, zyg-12, zyg-8, zyg-9
